Organism: Bos taurus
Source: Gene Ontology annotations
Aspect: biological process
Evidence codes: IBA biological aspect of ancestor; IEA electronic annotation; ISS sequence or structural similarity

Genes annotated directly (3):
- CYP11A1 (cytochrome P450 family 11 subfamily A member 1): involved in, IEA
- HSD17B10 (hydroxysteroid 17-beta dehydrogenase 10): involved in, IEA; ISS
- HSD3B1 (hydroxy-delta-5-steroid dehydrogenase, 3 beta- and steroid delta-isomerase 1): involved in, IBA

Further genes annotated to more specific terms (12):
20ALPHA-HSD, AKR1C4, CYP11B1, CYP17A1, CYP46A1, DHRS9, EDNRB, F1MU47, LOC132342107, LOC506594, LOC787628, STAT5B

GO term: C21-steroid hormone metabolic process
The chemical reactions and pathways involving C21-steroid hormones, steroid compounds containing 21 carbons which function as hormones.
Identifier: GO:0008207
Synonyms: C21-steroid hormone metabolism
Parent terms: is a steroid metabolic process; is a hormone metabolic process
Child terms with annotated genes: C21-steroid hormone biosynthetic process (4); aldosterone metabolic process (4); progesterone metabolic process (8)
